Organism: Homo sapiens
Source: Human Phenotype Ontology gene annotations

Genes with this phenotype in their diseases (26):
- AFG3L2 (AFG3 like matrix AAA peptidase subunit 2): Early-onset spastic ataxia-myoclonic epilepsy-neuropathy syndrome (ORPHA:313772, frequent)
- AP4M1 (adaptor related protein complex 4 subunit mu 1): Severe intellectual disability and progressive spastic paraplegia (ORPHA:280763, frequent)
- MAG (myelin associated glycoprotein): hereditary spastic paraplegia 75 (OMIM:616680, 3/3)
- ATXN8OS (ATXN8 opposite strand lncRNA): Spinocerebellar ataxia type 8 (ORPHA:98760, frequent)
- POLR3A (RNA polymerase III subunit A): Tremor-ataxia-central hypomyelination syndrome (ORPHA:447896, frequent)
- TDP1 (tyrosyl-DNA phosphodiesterase 1): Spinocerebellar ataxia with axonal neuropathy type 1 (ORPHA:94124, frequent)
- GBA2 (glucosylceramidase beta 2): Autosomal recessive cerebellar ataxia with late-onset spasticity (ORPHA:352641, frequent); Autosomal recessive spastic paraplegia type 46 (ORPHA:320391, occasional)
- ATXN8 (ataxin 8): Spinocerebellar ataxia type 8 (ORPHA:98760, frequent)
- MARS2 (methionyl-tRNA synthetase 2, mitochondrial): Autosomal recessive spastic ataxia with leukoencephalopathy (ORPHA:314603, frequent)
- GLRX5 (glutaredoxin 5): Childhood-onset spasticity with hyperglycinemia (ORPHA:401866, frequent)
- SPART (spartin): Autosomal recessive spastic paraplegia type 20 (ORPHA:101000, frequent)
- ALS2 (alsin Rho guanine nucleotide exchange factor ALS2): amyotrophic lateral sclerosis type 2, juvenile (OMIM:205100); juvenile primary lateral sclerosis (OMIM:606353); Juvenile primary lateral sclerosis (ORPHA:247604, frequent)
- PNPT1 (polyribonucleotide nucleotidyltransferase 1): Spinocerebellar ataxia type 25 (ORPHA:101111, frequent)
- PEX6 (peroxisomal biogenesis factor 6): Autosomal recessive spinocerebellar ataxia-blindness-deafness syndrome (ORPHA:95433, frequent)
- PRNP (prion protein (Kanno blood group)): Inherited Creutzfeldt-Jakob disease (ORPHA:282166, frequent)
- GJB1 (gap junction protein beta 1): X-linked progressive cerebellar ataxia (ORPHA:1175, frequent)
- SPG7 (SPG7 matrix AAA peptidase subunit, paraplegin): Primary lateral sclerosis (ORPHA:35689, frequent)
- ALDH18A1 (aldehyde dehydrogenase 18 family member A1): Autosomal dominant spastic paraplegia type 9B (ORPHA:447757, frequent); Autosomal dominant spastic paraplegia type 9A (ORPHA:447753, occasional)
- AP4B1 (adaptor related protein complex 4 subunit beta 1): Severe intellectual disability and progressive spastic paraplegia (ORPHA:280763, frequent)
- AP4E1 (adaptor related protein complex 4 subunit epsilon 1): Severe intellectual disability and progressive spastic paraplegia (ORPHA:280763, frequent)
- RAB3GAP2 (RAB3 GTPase activating non-catalytic protein subunit 2): Autosomal recessive spastic paraplegia type 69 (ORPHA:401830, frequent)
- MAPT (microtubule associated protein tau): Progressive supranuclear palsy-pure akinesia with gait freezing syndrome (ORPHA:240094, frequent)
- ATP2B3 (ATPase plasma membrane Ca2+ transporting 3): X-linked non progressive cerebellar ataxia (ORPHA:314978, frequent)
- ERLIN2 (ER lipid raft associated 2): Juvenile primary lateral sclerosis (ORPHA:247604, frequent)
- VAMP1 (vesicle associated membrane protein 1): Autosomal dominant spastic ataxia type 1 (ORPHA:251282, frequent)
- AP4S1 (adaptor related protein complex 4 subunit sigma 1): Severe intellectual disability and progressive spastic paraplegia (ORPHA:280763, frequent)

Phenotype: Spastic dysarthria
A type of dysarthria related to bilateral damage of the upper motor neuron tracts of the pyramidal and extra- pyramidal tracts. Speech of affected individuals is slow, effortful, and has a harsh vocal quality.
Identifier: HP:0002464
Synonyms: Rigid dysarthria
Parent terms: is a Spasticity; is a Dysarthria
